skin morphogenesis
Homo sapiens, Harmonizome dataset GO Biological Process Annotations 2023

The process in which the anatomical structures of the skin are generated and organized. The skin is the external membranous integument of an animal. In vertebrates the skin generally consists of two layers, an outer nonsensitive and nonvascular epidermis (cuticle or skarfskin) composed of cells which are constantly growing and multiplying in the deeper, and being thrown off in the superficial layers, as well as an inner, sensitive and vascular dermis (cutis, corium or true skin) composed mostly of connective tissue. (Gene Ontology, GO_0043589)

Link: http://amigo.geneontology.org/amigo/term/GO_0043589
Set type: biological process
Association: gene-biological process associations from curated gene annotations
Measurement: association by literature curation

Genes (9):
- ABCA12 (ATP binding cassette subfamily A member 12)
- ITGB4 (integrin subunit beta 4)
- ITGA6 (integrin subunit alpha 6)
- CDSN (corneodesmosin)
- COL1A2 (collagen type I alpha 2 chain)
- COL1A1 (collagen type I alpha 1 chain)
- ERRFI1 (ERBB receptor feedback inhibitor 1)
- AHDC1 (AT-hook DNA binding motif containing 1)
- VPS33B (VPS33B late endosome and lysosome associated)
